# diacylglyceride transfer activity

Organism: Homo sapiens
Source: Gene Ontology annotations
Aspect: molecular function
Evidence codes: IDA direct assay

Directly binding to diacylglyceride and delivering it either to an acceptor molecule or to a specific location.

Genes annotated directly (1):
- PLTP (phospholipid transfer protein): enables, IDA PMID:9132017

Identifier: GO:0140337
Synonyms: diacylglyceride carrier activity
Parent terms: is a lipid transfer activity
